hypogonadotropic hypogonadism 22 with or without anosmia
Homo sapiens, GenCC gene-disease validity submissions

Identifier: MONDO:0014461

Genes (1):
- FEZF1 (FEZ family zinc finger 1): moderate (autosomal recessive, Ambry Genetics); strong (autosomal recessive, Labcorp Genetics (formerly Invitae)) PMID:19479999 PMID:25192046; strong (autosomal recessive, G2P) PMID:25192046; moderate (autosomal recessive, PanelApp Australia) PMID:25192046 PMID:32400067
